Organism: Homo sapiens
Source: miEAA, GO Annotations indirect mature

microRNAs (170):
hsa-miR-1-3p, hsa-miR-106b-5p, hsa-miR-10b-5p, hsa-miR-1178-5p, hsa-miR-1233-5p, hsa-miR-124-3p, hsa-miR-1249-5p, hsa-miR-1273h-5p, hsa-miR-1277-5p, hsa-miR-128-3p, hsa-miR-1288-5p, hsa-miR-129-5p, hsa-miR-1292-3p, hsa-miR-1305, hsa-miR-130a-3p, hsa-miR-130b-3p, hsa-miR-130b-5p, hsa-miR-1321, hsa-miR-1343-5p, hsa-miR-136-5p, hsa-miR-138-5p, hsa-miR-141-3p, hsa-miR-148a-5p, hsa-miR-149-3p, hsa-miR-153-5p,
hsa-miR-155-5p, hsa-miR-17-5p, hsa-miR-1827, hsa-miR-190a-3p, hsa-miR-1910-3p, hsa-miR-192-5p, hsa-miR-194-3p, hsa-miR-196b-5p, hsa-miR-197-3p, hsa-miR-19a-3p, hsa-miR-19b-3p, hsa-miR-204-5p, hsa-miR-206, hsa-miR-20a-5p, hsa-miR-20b-5p, hsa-miR-21-5p, hsa-miR-211-5p, hsa-miR-215-5p, hsa-miR-218-5p, hsa-miR-22-3p, hsa-miR-2467-3p, hsa-miR-26a-5p, hsa-miR-26b-5p, hsa-miR-27a-3p, hsa-miR-27a-5p,
hsa-miR-27b-3p, hsa-miR-302a-3p, hsa-miR-30b-3p, hsa-miR-30c-1-3p, hsa-miR-30c-2-3p, hsa-miR-3117-5p, hsa-miR-3122, hsa-miR-3150a-3p, hsa-miR-3175, hsa-miR-3202, hsa-miR-320e, hsa-miR-335-3p, hsa-miR-335-5p, hsa-miR-33a-3p, hsa-miR-33a-5p, hsa-miR-33b-3p, hsa-miR-33b-5p, hsa-miR-34a-5p, hsa-miR-3612, hsa-miR-3616-3p, hsa-miR-3667-3p, hsa-miR-3671, hsa-miR-3689a-3p, hsa-miR-3689b-3p, hsa-miR-3689c,
hsa-miR-3689d, hsa-miR-377-5p, hsa-miR-378g, hsa-miR-383-3p, hsa-miR-3913-5p, hsa-miR-425-5p, hsa-miR-4257, hsa-miR-4426, hsa-miR-4436b-3p, hsa-miR-450a-1-3p, hsa-miR-4510, hsa-miR-4517, hsa-miR-4524b-3p, hsa-miR-4536-5p, hsa-miR-4632-5p, hsa-miR-4647, hsa-miR-4651, hsa-miR-4662b, hsa-miR-4667-5p, hsa-miR-4695-5p, hsa-miR-4697-3p, hsa-miR-4699-5p, hsa-miR-4700-5p, hsa-miR-4728-5p, hsa-miR-4731-5p,
hsa-miR-4739, hsa-miR-4747-5p, hsa-miR-4753-3p, hsa-miR-4755-3p, hsa-miR-4755-5p, hsa-miR-4756-5p, hsa-miR-4760-5p, hsa-miR-4779, hsa-miR-5006-3p, hsa-miR-5006-5p, hsa-miR-5011-5p, hsa-miR-5196-5p, hsa-miR-519c-3p, hsa-miR-519d-3p, hsa-miR-548d-5p, hsa-miR-548u, hsa-miR-5692a, hsa-miR-5693, hsa-miR-607, hsa-miR-608, hsa-miR-6086, hsa-miR-6089, hsa-miR-6127, hsa-miR-6129, hsa-miR-613,
hsa-miR-6130, hsa-miR-6133, hsa-miR-6134, hsa-miR-615-3p, hsa-miR-623, hsa-miR-650, hsa-miR-6511a-5p, hsa-miR-6513-5p, hsa-miR-665, hsa-miR-6731-5p, hsa-miR-6734-3p, hsa-miR-6735-5p, hsa-miR-6756-5p, hsa-miR-6757-5p, hsa-miR-6763-5p, hsa-miR-6766-5p, hsa-miR-6778-5p, hsa-miR-6779-5p, hsa-miR-6780a-5p, hsa-miR-6785-5p, hsa-miR-6788-5p, hsa-miR-6797-5p, hsa-miR-6799-5p, hsa-miR-6825-5p, hsa-miR-6832-3p,
hsa-miR-6840-3p, hsa-miR-6851-5p, hsa-miR-6868-3p, hsa-miR-6878-5p, hsa-miR-6879-5p, hsa-miR-6883-5p, hsa-miR-7-5p, hsa-miR-7106-5p, hsa-miR-7161-5p, hsa-miR-7843-5p, hsa-miR-7854-3p, hsa-miR-7977, hsa-miR-8061, hsa-miR-8085, hsa-miR-8089, hsa-miR-887-5p, hsa-miR-9-3p, hsa-miR-9-5p, hsa-miR-93-5p, hsa-miR-939-5p

microRNA set: negative regulation of cholesterol storage (GO:0010887)
